# E6.5 primitive streak, Epiblast stem cells

Organism: Mus musculus
Source: singleCellBase
Tissue: Epiblast stem cells

Markers, PMID 30118958 (10):
- Aplnr (apelin receptor)
- Foxc2 (forkhead box C2)
- Sp5 (trans-acting transcription factor 5)
- Lhfp
- Bmp7 (bone morphogenetic protein 7)
- Cdh11 (cadherin 11)
- Mesp1 (mesoderm posterior 1)
- Lmo1 (LIM domain only 1)
- Mesp2 (mesoderm posterior 2)
- Pcdh8 (protocadherin 8)

Papers: A single cell transcriptional portrait of embryoid body differentiation and comparison to progenitors of the developing embryo
